Organism: Homo sapiens
Source: Orphanet rare diseases and associated genes

Associated genes (7):
- RPL21 (ribosomal protein L21): disease-causing germline mutation(s), PMID:21412954
- APCDD1 (APC down-regulated 1): disease-causing germline mutation(s), PMID:20393562
- LSS (lanosterol synthase): disease-causing germline mutation(s), PMID:30401459
- SNRPE (small nuclear ribonucleoprotein polypeptide E): disease-causing germline mutation(s), PMID:23246290
- LIPH (lipase H): disease-causing germline mutation(s), PMID:18445047
- DSG4 (desmoglein 4): disease-causing germline mutation(s), PMID:16770573
- LPAR6 (lysophosphatidic acid receptor 6): disease-causing germline mutation(s), PMID:18461368

Disease: Hypotrichosis simplex
Hypotrichosis simplex (HS) or hereditary hypotrichosis simplex (HHS) is characterized by reduced pilosity over the scalp and body (with sparse, thin, and short hair) in the absence of other anomalies.
Identifier: ORPHA:55654
Parent terms: is a Genetic alopecia; is a Alopecia
